Relations of Homo sapiens CST9L in curated interaction databases, through Pathway Commons

CST9L interacts with ADAM21 (BioGRID) [PMID 33961781]; ADAM9 (BioGRID) [PMID 33961781]; ADAMTS2 (BioGRID) [PMID 33961781]; ADGRG1 (BioGRID) [PMID 33961781]; ARSB (BioGRID) [PMID 33961781]; ARSK (BioGRID) [PMID 33961781]; ART5 (BioGRID) [PMID 33961781]; ATP1A3 (BioGRID) [PMID 33961781]; B3GNT2 (BioGRID) [PMID 33961781]; CCR5 (IntAct/BioGRID) [PMID 21988832]; CEMIP2 (BioGRID) [PMID 33961781]; CNNM3 (BioGRID) [PMID 33961781]; CNTNAP3 (BioGRID) [PMID 33961781]; CNTNAP3B (BioGRID) [PMID 33961781]; CUL7 (BioGRID) [PMID 31343991]; CYSRT1 (IntAct/BioGRID) [PMID 32296183]; DDX19B (BioGRID) [PMID 33961781]; EOGT (BioGRID) [PMID 33961781]; EPHA5 (BioGRID) [PMID 33961781]; ERLEC1 (BioGRID) [PMID 33961781]; EXTL3 (BioGRID) [PMID 33961781]; FGFR4 (BioGRID) [PMID 33961781]; FKBP7 (BioGRID) [PMID 33961781]; GALNT1 (BioGRID) [PMID 33961781]; GALNT11 (BioGRID) [PMID 33961781].
CST9L interacts with GFPT2 (BioGRID) [PMID 33961781]; GGT7 (BioGRID) [PMID 33961781]; ITGA7 (BioGRID) [PMID 33961781]; ITGAV (BioGRID) [PMID 33961781]; KRTAP10-3 (BioGRID) [PMID 25416956]; KRTAP10-9 (IntAct/BioGRID) [PMID 25416956]; KRTAP5-1 (IntAct/BioGRID) [PMID 32296183]; LAMA3 (BioGRID) [PMID 33961781]; LAMA5 (BioGRID) [PMID 33961781]; LARGE2 (BioGRID) [PMID 33961781]; MAN2A2 (BioGRID) [PMID 33961781]; MEI4 (IntAct/BioGRID) [PMID 32296183]; NBPF19 (BioGRID) [PMID 32296183]; NDP (BioGRID) [PMID 33961781]; NGLY1 (BioGRID) [PMID 33961781]; NOMO1 (BioGRID) [PMID 33961781]; NOTCH1 (BioGRID) [PMID 33961781]; NOTCH2NLA (IntAct/BioGRID) [PMID 25416956, 32296183]; NOTCH2NLC (IntAct) [PMID 32296183]; NPTX1 (BioGRID) [PMID 33961781]; NPTXR (BioGRID) [PMID 33961781]; NXPE3 (BioGRID) [PMID 33961781]; NXPH4 (BioGRID) [PMID 33961781]; PCSK5 (BioGRID) [PMID 33961781]; PIGK (BioGRID) [PMID 33961781].
CST9L interacts with PLXNA2 (BioGRID) [PMID 33961781]; PLXNA3 (BioGRID) [PMID 33961781]; PTPRK (BioGRID) [PMID 33961781]; QSOX1 (BioGRID) [PMID 33961781]; RAB39B (BioGRID) [PMID 33961781]; RAB3B (BioGRID) [PMID 33961781]; RAD21 (BioGRID) [PMID 33961781]; SCNN1A (BioGRID) [PMID 33961781]; SEMA4B (BioGRID) [PMID 33961781]; SEMA4D (BioGRID) [PMID 33961781]; SEMA6A (BioGRID) [PMID 33961781]; SEMA6B (BioGRID) [PMID 33961781]; SFXN3 (BioGRID) [PMID 33961781]; SLC1A1 (BioGRID) [PMID 33961781]; SLC22A2 (IntAct/BioGRID) [PMID 21988832]; SLC25A12 (BioGRID) [PMID 33961781]; SLC25A19 (BioGRID) [PMID 33961781]; SLC25A29 (BioGRID) [PMID 33961781]; SLC25A4 (BioGRID) [PMID 33961781]; SMC3 (BioGRID) [PMID 33961781]; SUSD1 (BioGRID) [PMID 33961781]; TAB2 (IntAct/BioGRID) [PMID 21988832]; TCTN1 (BioGRID) [PMID 33961781]; TMEM132A (BioGRID) [PMID 33961781]; TPPP2 (BioGRID) [PMID 33961781].
CST9L interacts with TUBA4A (BioGRID) [PMID 33961781]; TUBB8 (BioGRID) [PMID 33961781]; WNT16 (BioGRID) [PMID 33961781].